PMC5503541-oncotarget-08-38399-s003.docx-1-TCF7L1 TCF7L1
Homo sapiens, Enrichr library Rummagene transcription factors

Study: PMC5503541
Set type: gene sets mined from supplementary tables of open-access papers
Resource: https://rummagene.com/

Genes (67):
- TFR2 (transferrin receptor 2)
- CATSPERZ (catsper channel auxiliary subunit zeta)
- ULBP1 (UL16 binding protein 1)
- TNFRSF11B (TNF receptor superfamily member 11b)
- ULK2 (unc-51 like autophagy activating kinase 2)
- ZNF503 (zinc finger protein 503)
- ULBP2 (UL16 binding protein 2)
- TFAP2C (transcription factor AP-2 gamma)
- TMEM179 (transmembrane protein 179)
- WIPF3 (WAS/WASL interacting protein family member 3)
- WNT16 (Wnt family member 16)
- WDR72 (WD repeat domain 72)
- ZIC5 (Zic family zinc finger 5)
- UCHL1 (ubiquitin C-terminal hydrolase L1)
- ULBP3 (UL16 binding protein 3)
- WNT7B (Wnt family member 7B)
- TRPC7 (transient receptor potential cation channel subfamily C member 7)
- TMEM229A (transmembrane protein 229A)
- TREML2 (triggering receptor expressed on myeloid cells like 2)
- WNT11 (Wnt family member 11)
- VANGL2 (VANGL planar cell polarity protein 2)
- UBXN10 (UBX domain protein 10)
- TMEM132B (transmembrane protein 132B)
- WNK2 (WNK lysine deficient protein kinase 2)
- TEX15 (testis expressed 15, meiosis and synapsis associated)
- WASF3 (WASP family member 3)
- TTLL7 (tubulin tyrosine ligase like 7)
- TMEM151A (transmembrane protein 151A)
- TMEM61 (transmembrane protein 61)
- UPK1B (uroplakin 1B)
- UPK3A (uroplakin 3A)
- TM6SF2 (transmembrane 6 superfamily member 2)
- TPD52L1 (TPD52 like 1)
- TUBAL3 (tubulin alpha like 3)
- TMEM117 (transmembrane protein 117)
- THNSL2 (threonine synthase like 2)
- TRIM54 (tripartite motif containing 54)
- TF (transferrin)
- TDRD5 (tudor domain containing 5)
- TPBG (trophoblast glycoprotein)
- TMEM220 (transmembrane protein 220)
- CCN5 (cellular communication network factor 5)
- TMEM52 (transmembrane protein 52)
- TMEM65 (transmembrane protein 65)
- TUBB6 (tubulin beta 6 class V)
- WNK4 (WNK lysine deficient protein kinase 4)
- TNNC1 (troponin C1, slow skeletal and cardiac type)
- CFAP46 (cilia and flagella associated protein 46)
- TFAP2E (transcription factor AP-2 epsilon)
- TRPM6 (transient receptor potential cation channel subfamily M member 6)
- CCN6 (cellular communication network factor 6)
- TIMP4 (TIMP metallopeptidase inhibitor 4)
- TLCD5 (TLC domain containing 5)
- TTLL2 (tubulin tyrosine ligase like 2)
- TXNRD3 (thioredoxin reductase 3)
- TUBB4A (tubulin beta 4A class IVa)
- YBX2 (Y-box binding protein 2)
- PIP4P2 (phosphatidylinositol-4,5-bisphosphate 4-phosphatase 2)
- XPNPEP2 (X-prolyl aminopeptidase 2)
- ZNF185 (zinc finger protein 185 with LIM domain)
- TNNC2 (troponin C2, fast skeletal type)
- VWDE (von Willebrand factor D and EGF domains)
- ZNF385C (zinc finger protein 385C)
- TM4SF20 (transmembrane 4 L six family member 20)
- TMEM236 (transmembrane protein 236)
- ZG16 (zymogen granule protein 16)
- TPM2 (tropomyosin 2)
